Compound: PENTAZOCINE
Species: Homo sapiens
Database: DGIdb

Targets (5):
- ABCB1 (ATP binding cassette subfamily B member 1): PharmGKB
- OPRD1 (opioid receptor delta 1): agonist; GuideToPharmacology
- OPRK1 (opioid receptor kappa 1): agonist; GuideToPharmacology, TEND, TdgClinicalTrial
- OPRM1 (opioid receptor mu 1): agonist; GuideToPharmacology, TEND, TdgClinicalTrial
- SIGMAR1 (sigma receptor chaperone 1): inhibitor; GuideToPharmacology
